Organism: Mus musculus
Source: miEAA, GO Annotations indirect mature

microRNAs (113):
- mmu-miR-466i-5p
- mmu-miR-26a-5p
- mmu-miR-665-3p
- mmu-miR-3110-5p
- mmu-miR-453
- mmu-miR-301a-3p
- mmu-miR-24-3p
- mmu-miR-706
- mmu-miR-434-3p
- mmu-miR-124-3p
- mmu-miR-29b-1-5p
- mmu-miR-1192
- mmu-miR-342-3p
- mmu-miR-181a-5p
- mmu-miR-452-5p
- mmu-miR-466n-3p
- mmu-miR-136-5p
- mmu-miR-1199-5p
- mmu-miR-509-5p
- mmu-miR-328-3p
- mmu-miR-3962
- mmu-miR-362-5p
- mmu-miR-181c-5p
- mmu-miR-3473a
- mmu-miR-467g
- mmu-miR-709
- mmu-miR-686
- mmu-miR-3082-5p
- mmu-miR-15a-5p
- mmu-miR-3072-3p
- mmu-miR-181b-5p
- mmu-miR-466d-3p
- mmu-miR-669f-3p
- mmu-miR-466l-5p
- mmu-miR-126a-5p
- mmu-miR-876-3p
- mmu-miR-669m-3p
- mmu-miR-335-3p
- mmu-miR-130a-3p
- mmu-miR-3066-5p
- mmu-miR-223-3p
- mmu-miR-1264-3p
- mmu-miR-10b-5p
- mmu-miR-149-5p
- mmu-miR-3075-5p
- mmu-miR-3090-3p
- mmu-miR-17-5p
- mmu-miR-3059-5p
- mmu-miR-301b-3p
- mmu-miR-674-5p
- mmu-miR-338-3p
- mmu-miR-425-5p
- mmu-miR-882
- mmu-miR-140-5p
- mmu-miR-3474
- mmu-miR-7b-5p
- mmu-miR-697
- mmu-miR-3089-5p
- mmu-miR-339-5p
- mmu-miR-290a-5p
- mmu-miR-340-5p
- mmu-miR-30e-5p
- mmu-miR-1912-3p
- mmu-miR-297b-3p
- mmu-miR-3065-5p
- mmu-miR-3084-3p
- mmu-miR-544-3p
- mmu-miR-1306-5p
- mmu-miR-687
- mmu-miR-3963
- mmu-miR-547-3p
- mmu-miR-181d-5p
- mmu-miR-1955-5p
- mmu-miR-3473c
- mmu-miR-19b-3p
- mmu-miR-377-3p
- mmu-miR-190a-5p
- mmu-miR-504-5p
- mmu-miR-3076-5p
- mmu-miR-466e-3p
- mmu-miR-5110
- mmu-miR-5107-5p
- mmu-miR-1904
- mmu-miR-541-5p
- mmu-miR-3078-5p
- mmu-miR-9-5p
- mmu-miR-466a-3p
- mmu-miR-185-5p
- mmu-miR-495-3p
- mmu-miR-5135
- mmu-miR-875-5p
- mmu-miR-1195
- mmu-miR-130b-3p
- mmu-miR-466d-5p
- mmu-miR-292a-5p
- mmu-miR-125a-3p
- mmu-miR-337-5p
- mmu-miR-3473d
- mmu-miR-3105-3p
- mmu-miR-1933-3p
- mmu-miR-721
- mmu-miR-466k
- mmu-miR-132-3p
- mmu-miR-129-5p
- mmu-miR-582-5p
- mmu-miR-10a-5p
- mmu-miR-298-5p
- mmu-miR-20a-5p
- mmu-miR-139-5p
- mmu-miR-3105-5p
- mmu-miR-673-3p
- mmu-let-7b-5p
- mmu-miR-1896

microRNA set: axoneme (GO:0005930)
